# negative regulation of chromatin binding (GO:0035562)

Organism: Homo sapiens
Source: miEAA, GO Annotations indirect mature

microRNAs (22):
- hsa-miR-329-3p
- hsa-miR-1306-5p
- hsa-miR-92a-3p
- hsa-miR-193b-3p
- hsa-miR-10a-5p
- hsa-miR-2355-5p
- hsa-miR-15b-5p
- hsa-miR-362-3p
- hsa-miR-8485
- hsa-miR-4446-5p
- hsa-miR-603
- hsa-miR-20a-3p
- hsa-miR-6793-3p
- hsa-miR-3941
- hsa-miR-505-3p
- hsa-miR-3679-3p
- hsa-miR-323b-3p
- hsa-miR-3675-3p
- hsa-miR-16-5p
- hsa-miR-148a-3p
- hsa-miR-183-5p
- hsa-miR-8063
